Gene list: MP_ABNORMAL_CIRCARDIAN_BEHAVIOR_ENTRAINMENT
Species: Mus musculus
Database: MSigDB 2026.2.Mm, Mammalian Phenotype Ontology
Description: anomaly in the synchronization of a circadian behavior to environmental time cues such as light
Exact source: MP:0020476

Members (15):
- Atoh7 (atonal bHLH transcription factor 7)
- Fbxl3 (F-box and leucine-rich repeat protein 3)
- Kdm1a (lysine (K)-specific demethylase 1A)
- Maged1 (MAGE family member D1)
- Opn4 (opsin 4 (melanopsin))
- Opn5 (opsin 5)
- Per1 (period circadian clock 1)
- Pou4f2 (POU domain, class 4, transcription factor 2)
- Rasd1 (RAS, dexamethasone-induced 1)
- Rax (retina and anterior neural fold homeobox)
- Sfpq (splicing factor proline/glutamine rich (polypyrimidine tract binding protein associated))
- Tnc (tenascin C)
- U2af1l4 (U2 small nuclear RNA auxiliary factor 1-like 4)
- Vipr2 (vasoactive intestinal peptide receptor 2)
- Zfhx3 (zinc finger homeobox 3)
